Gene list: Yaba monkey tumor virus 56R
Species: Homo sapiens
Database: Enrichr library Virus-Host PPI P-HIPSTer 2020
Set type: human proteins that interact, or are predicted to interact, with a virus or viral protein
Resource: http://phipster.org/

Genes (12):
- ATM (ATM serine/threonine kinase)
- BAG3 (BAG cochaperone 3)
- BRCA1 (BRCA1 DNA repair associated)
- CD8A (CD8 subunit alpha)
- GRB2 (growth factor receptor bound protein 2)
- PFAS (phosphoribosylformylglycinamidine synthase)
- PTK2 (protein tyrosine kinase 2)
- PTK2B (protein tyrosine kinase 2 beta)
- SRC (SRC proto-oncogene, non-receptor tyrosine kinase)
- STAT1 (signal transducer and activator of transcription 1)
- STAT3 (signal transducer and activator of transcription 3)
- VCAM1 (vascular cell adhesion molecule 1)
